Organism: Saccharomyces cerevisiae S288C
Source: Gene Ontology annotations
Aspect: molecular function
Evidence codes: IDA direct assay

Genes annotated directly (2):
- MND2 (Mnd2p): enables, IDA (has input ComplexPortal:CPX-762) PMID:15797379
- TYC1 (Tyc1p): enables, IDA (has input ComplexPortal:CPX-760) PMID:29883473; IDA (has input ComplexPortal:CPX-761) PMID:29883473

GO term: ubiquitin ligase inhibitor activity
Binds to and stops, prevents or reduces the activity of a ubiquitin ligase.
Identifier: GO:1990948
Parent terms: is a ubiquitin-protein transferase inhibitor activity
